Organism: Rattus norvegicus
Source: Alliance of Genome Resources disease annotations
Evidence codes: IEA electronic annotation

Associated genes (2):
- Pgk1l1: implicated via orthology, IEA based on PGK1 (Hsa)
- Pgk1: implicated via orthology, IEA based on PGK1 (Hsa)

Disease: phosphoglycerate kinase 1 deficiency
A glucose metabolism disease characterized by impaired ability to break down glucose resulting in the variable presentation of hemolytic anemia, myopathy, and neurologic anomalies that has material basis in hemizygous or homozygous mutation in the PGK1 gene on chromosome Xq21.1.
Identifier: DOID:0111933
Synonyms: glycogenosis due to phosphoglycerate kinase 1 deficiency; glycogen storage disease due to phosphoglycerate kinase 1 deficiency; GSD due to phosphoglycerate kinase 1 deficiency; PGK1 deficiency; PGK deficiency; phosphoglycerate kinase 1 deficiency with levo-dopa-responsive parkinsonism
Parent terms: is a X-linked recessive disease; is a glucose metabolism disease
